Organism: Homo sapiens
Source: DisGeNET, all sources
Class: Disease or Syndrome; Congenital Abnormality

Score 0.3 or more (3):
SLURP1, GJB2, AAGAB

Score below 0.1, mostly text-mined (15):
- RIEG2 (Rieger syndrome 2)
- DCPS (decapping enzyme, scavenger)
- CTSB (cathepsin B)
- GRIN2B (glutamate ionotropic receptor NMDA type subunit 2B)
- HLA-DOA (major histocompatibility complex, class II, DO alpha)
- IFNG (interferon gamma)
- CXCL8 (C-X-C motif chemokine ligand 8)
- JAK1 (Janus kinase 1)
- KLKB1 (kallikrein B1)
- MMUT (methylmalonyl-CoA mutase)
- PIK3CA (phosphatidylinositol-4,5-bisphosphate 3-kinase catalytic subunit alpha)
- PLAU (plasminogen activator, urokinase)
- CXCL12 (C-X-C motif chemokine ligand 12)
- STAT3 (signal transducer and activator of transcription 3)
- WNT7A (Wnt family member 7A)

Disease: Meleda Disease
UMLS: C0025221
